microRNA set: GO0003376 sphingosine 1 phosphate signaling pathway
Species: Mus musculus
Database: miEAA, miRWalk GO mature

microRNAs (1):
- mmu-miR-181a-5p
